SOX9 (SRY-box transcription factor 9)
Homo sapiens, ChEA3 tissue library, circulatory

Content: genes co-expressed with the factor in samples of this tissue

Co-expressed genes (300):
CHI3L2, SERPINA3, RAMP1, TPPP, ADGRE5, FAM177A1, S100A11P2, SALL1, PAK1, OTUD3, PTGER2, MR1, B4GALT4, COLEC11, RABGEF1, PPP1R14C, KLF4, RNLS, RP11-195F19.5, SPMIP5, PCDHB16, SERPING1, FBXO16, RSPH3, RP11-347H15.3,
KREMEN1, SPRED2, TIMP1, RNF43, ZNF209P, GAREM2, TIAM1, GDF5-AS1, SOWAHC, BBS4, BEAN1, SUSD3, CYTH3, ZNF10, WNT10B, NQO2, CTXND1, A1CF, PLEKHA2, TENM2, RP11-93L14.1, MRAS, MMAA, ETF1P2, IFITM8P,
DGKB, RARRES1, MEP1B, RP11-741G21.1, ISLR, RPL13AP, DISP1, MAP9, SCARA5, SH3GL3, ZNF571, FGF14, DIRC3, EIF4A1P12, MIOX, ZNF569, TMPRSS11A, RGS22, AC013399.3, TTPAL, MYBPC2, ZNF721, VSNL1, TMEM128, NTM,
TICAM2, NECAB1, CTD-2515C13.1, ADH1C, OR4F13P, PCOLCE2, SMIM3, RDH10, ZNF17, CFHR4, RP11-480N24.4, GFI1, TCTN1, SYCP2, CSRNP3, SMAD7, GPR55, GNG2, ZNF682, SSC5D, FAT2, HSPA12A, SUPT20HL1, CCDC144CP, NFASC,
ISCA1, BARX1, SLCO3A1, RP11-3K24.2, ZDHHC11B, FFAR1, RP11-141C7.5, LAMTOR3P2, RPL37P10, CYCSP44, CEBPD, CEBPA, BMPR1A, HMGB3P18, FAM149A, RPL35P6, STXBP6, SPAG11B, ATP5MKP1, SYN1, AC007389.2, CYCSP1, ABAT, CTD-2666L21.3, OR10AA1P,
TRBV12-4, CD44, RPL21P50, FCF1P7, CYP21A2, FOXE1, TEKT3, SOSTDC1, ITIH4, ZNF699, AC074338.4, RP11-457M11.6, BAAT, DPPA5P1, SDC2, EMX1, XTBD1P2, KCNC4, TMEM114, RP11-178C3.1, SYTL3, MTND4P7, AC007679.4, OSMR, DIRAS1,
TMPRSS11CP, RP11-829H16.1, PABPC1L, RPL21P24, MRPL40P1, GATA4, TRPV3, HIGD1AP14, ADAMTSL5, FCGR1CP, SETP7, CYB5AP4, RASAL1, CTD-2006C1.13, RP11-174N3.4, H2BC2P, RPS29P12, AQP2, RP11-190C22.1, CDKL3, RP11-834C11.12, STK32A, CTD-2200P10.3, GOLGA8F, CTD-2309H9.4,
TMT1B, GSE1, RNASE4, RP11-589N15.1, MTCO2P33, TNFAIP3, ZAR1L, RP11-790I12.6, RPL39P28, LAIR2, MGAT3, SGTB, RP11-158I9.1, GS1-115M3.4, GARIN4, CTD-2057J6.2, EFCAB14P1, TRAJ4, PTP4A1P5, RP11-618I10.3, TMPOP1, RP11-704M14.2, SUGT1P2, RP11-622A1.1, HMGN2P9,
CCL8, RP11-164O23.5, RP11-63A23.2, TRAV5, TPSD1, SMIM11P1, RP11-331H13.1, RP11-1217F2.1, C19orf38, RPSAP73, RP11-159F24.2, C1DP4, RP3-477M7.5, SLC4A4, KIAA1755, FADS2B, RP11-68I18.2, RPL37P1, GOLGA8G, TPRXL, AC007325.1, HIGD1AP3, RP11-96L14.7, RP11-791G16.5, RPL17P11,
CYCSP30, AC004920.2, EIF1P1, SLC16A2, FTH1P22, RP11-366M4.15, FRMPD3, CALB2, CTD-2647E9.1, AC007326.1, KLF2P1, RP11-692M12.5, EIF3KP3, CLNK, CEP83, SULT6B1, NDUFB9P1, LGALS7B, RPL31P9, NDUFS5P3, RP11-102M11.1, TEAD1, AGGF1P6, RP1-272E8.1, ILDR1,
UBE2V1P3, MTCO3P8, CTC-398G3.1, MAPDA, RP11-43F13.1, ID4, FRMD8P1, HMGN2P34, RPS26P43, WFDC11, HLF, EIF4E2P2, PCDHB15, KLF3P1, CEACAM4, ANKH, C1DP2, AL132640.1, PLA2G2C, RP11-366M4.17, VASN, NRN1L, CLPS, CYGB, CYCSP43,
RP11-420K14.1, CHN2, GPATCH11P1, NCF1B, CTC-470C15.1, KCTD8, AL049794.1, ADRA2A, RP11-820K3.3, SMIM35, RP11-158D2.1, MPP7, HIGD1AP12, TTYH2, TRAJ32, OR2T11, RP11-973N13.5, RP11-156G14.6, MRPS18CP4, TCHH, CTD-2509G16.1, RP6-22P16.1, ARL4C, TRBJ2-1, AOC1
